Organism: Candidozyma auris
Source: Gene Ontology annotations
Aspect: cellular component
Evidence codes: IEA electronic annotation

Genes annotated directly: located in, IEA (27):
- B9J08_000519
- B9J08_000681
- B9J08_000778
- B9J08_001183
- B9J08_001216
- B9J08_001228
- B9J08_001365
- B9J08_001411
- B9J08_001579
- B9J08_002380
- B9J08_004046
- B9J08_004587
- B9J08_005204
- B9J08_005295
- B9J08_005400
- CJI97_000894
- CJI97_000918
- CJI97_001193
- CJI97_001207
- CJI97_001239
- CJI97_001925
- CJI97_002454
- CJI97_002660
- CJI97_003978
- CJI97_004139
- CJI97_005388
- PMR1 (Ca(2+)/Mn(2+)-transporting P-type ATPase PMR1)

Further genes annotated to more specific terms (12):
B9J08_000749 B9J08_001612 B9J08_003347 B9J08_003502 B9J08_005351 CJI97_002367 CJI97_002374 CJI97_003519 CJI97_003596 CJI97_004207 CJI97_004357 CJI97_004410

GO term: endoplasmic reticulum membrane
The lipid bilayer surrounding the endoplasmic reticulum.
Identifier: GO:0005789
Synonyms: ER membrane
Parent terms: is a organelle membrane; part of nuclear outer membrane-endoplasmic reticulum membrane network; part of endoplasmic reticulum subcompartment
Child terms with annotated genes: glycosylphosphatidylinositol-N-acetylglucosaminyltransferase (GPI-GnT) complex (1); signal peptidase complex (2); oligosaccharyltransferase complex (1); rough endoplasmic reticulum membrane (2); GPI-anchor transamidase complex (3); lumenal side of endoplasmic reticulum membrane (1); perinuclear endoplasmic reticulum membrane (2)
